Organism: Homo sapiens
Source: Harmonizome dataset GO Biological Process Annotations 2025
Set type: biological process
Association: gene-biological process associations from curated gene annotations
Measurement: association by literature curation

Genes (76):
- ROCK1 (Rho associated coiled-coil containing protein kinase 1)
- PCK1 (phosphoenolpyruvate carboxykinase 1)
- MAP4K1 (mitogen-activated protein kinase kinase kinase kinase 1)
- RPS6KB1 (ribosomal protein S6 kinase B1)
- CLSPN (claspin)
- ATM (ATM serine/threonine kinase)
- MGAT5B (alpha-1,6-mannosylglycoprotein 6-beta-N-acetylglucosaminyltransferase B)
- MAPKAPK3 (MAPK activated protein kinase 3)
- ULK1 (unc-51 like autophagy activating kinase 1)
- PRKCD (protein kinase C delta)
- CDK5R1 (cyclin dependent kinase 5 regulatory subunit 1)
- PRKCE (protein kinase C epsilon)
- PRKD1 (protein kinase D1)
- TGFBR1 (transforming growth factor beta receptor 1)
- MAP3K13 (mitogen-activated protein kinase kinase kinase 13)
- POGLUT1 (protein O-glucosyltransferase 1)
- AURKA (aurora kinase A)
- NEK6 (NIMA related kinase 6)
- PRKDC (protein kinase, DNA-activated, catalytic subunit)
- MAPK8 (mitogen-activated protein kinase 8)
- TLK2 (tousled like kinase 2)
- STK39 (serine/threonine kinase 39)
- UHMK1 (U2AF homology motif kinase 1)
- MAPKAPK2 (MAPK activated protein kinase 2)
- CDK5 (cyclin dependent kinase 5)
- MARK3 (microtubule affinity regulating kinase 3)
- GALNT3 (polypeptide N-acetylgalactosaminyltransferase 3)
- CDK2 (cyclin dependent kinase 2)
- PLK2 (polo like kinase 2)
- PRKCA (protein kinase C alpha)
- PLK1 (polo like kinase 1)
- MAPK1 (mitogen-activated protein kinase 1)
- POGLUT3 (protein O-glucosyltransferase 3)
- MAPK13 (mitogen-activated protein kinase 13)
- GALNT1 (polypeptide N-acetylgalactosaminyltransferase 1)
- SERPINA2 (serpin family A member 2 (gene/pseudogene))
- LRRK2 (leucine rich repeat kinase 2)
- TTBK1 (tau tubulin kinase 1)
- MAP3K12 (mitogen-activated protein kinase kinase kinase 12)
- CRIPTO3 (cripto, EGF-CFC family member 3)
- CAB39 (calcium binding protein 39)
- MKNK1 (MAPK interacting serine/threonine kinase 1)
- PRKX (protein kinase cAMP-dependent X-linked catalytic subunit)
- LMTK2 (lemur tail kinase 2)
- DYRK1A (dual specificity tyrosine phosphorylation regulated kinase 1A)
- TAF1 (TATA-box binding protein associated factor 1)
- CDK1 (cyclin dependent kinase 1)
- STK4 (serine/threonine kinase 4)
- GSK3B (glycogen synthase kinase 3 beta)
- MORC3 (MORC family CW-type zinc finger 3)
- IKBKB (inhibitor of nuclear factor kappa B kinase subunit beta)
- CAMK2D (calcium/calmodulin dependent protein kinase II delta)
- MBOAT4 (membrane bound ghrelin O-acyltransferase MBOAT4)
- MAPK12 (mitogen-activated protein kinase 12)
- POC1B-GALNT4 (POC1B-GALNT4 readthrough)
- HIPK3 (homeodomain interacting protein kinase 3)
- PKD1 (polycystin 1, transient receptor potential channel interacting)
- TBK1 (TANK binding kinase 1)
- TOP1 (DNA topoisomerase I)
- SRPK2 (SRSF protein kinase 2)
- GALNT17 (polypeptide N-acetylgalactosaminyltransferase 17)
- SMG1 (SMG1 nonsense mediated mRNA decay associated PI3K related kinase)
- TTBK2 (tau tubulin kinase 2)
- GALNT15 (polypeptide N-acetylgalactosaminyltransferase 15)
- HIPK2 (homeodomain interacting protein kinase 2)
- MARK2 (microtubule affinity regulating kinase 2)
- PDK3 (pyruvate dehydrogenase kinase 3)
- TNKS (tankyrase)
- POGLUT2 (protein O-glucosyltransferase 2)
- GALNT2 (polypeptide N-acetylgalactosaminyltransferase 2)
- MAPK14 (mitogen-activated protein kinase 14)
- AKT1 (AKT serine/threonine kinase 1)
- BRSK1 (BR serine/threonine kinase 1)
- GRK2 (G protein-coupled receptor kinase 2)
- PRKD2 (protein kinase D2)
- MAP3K10 (mitogen-activated protein kinase kinase kinase 10)

Gene list: peptidyl-serine modification
The modification of peptidyl-serine. (Gene Ontology, GO_0018209)
Link: http://amigo.geneontology.org/amigo/term/GO:0018209
